Organism: Homo sapiens
Source: Enrichr library BioPlex 2017
Set type: proteins that physically interact with the named protein or belong to its complex
Resource: http://bioplex.hms.harvard.edu/

Genes (14):
- NEK2 (NIMA related kinase 2)
- CEP44 (centrosomal protein 44)
- MAX (MYC associated transcriptional regulator X)
- TRIP11 (thyroid hormone receptor interactor 11)
- CALCOCO1 (calcium binding and coiled-coil domain 1)
- BANP (BTG3 associated nuclear protein)
- TRIM11 (tripartite motif containing 11)
- SCOC (short coiled-coil protein)
- CENPE (centromere protein E)
- BFSP1 (beaded filament structural protein 1)
- INA (internexin neuronal intermediate filament protein alpha)
- SPAG5 (sperm associated antigen 5)
- CDR2L (cerebellar degeneration related protein 2 like)
- SUFU (SUFU negative regulator of hedgehog signaling)

Gene set: BFSP2
